Organism: Homo sapiens
Source: Gene Ontology annotations
Aspect: molecular function
Evidence codes: IBA biological aspect of ancestor; IDA direct assay; IEA electronic annotation; ISS sequence or structural similarity; NAS non-traceable author statement

Genes annotated directly (31):
- SNX3 (sorting nexin 3): enables, ISS
- PLEKHA3 (pleckstrin homology domain containing A3): enables, IDA PMID:11001876; IEA
- GSDMB (gasdermin B): enables, IBA
- RUBCNL (rubicon like autophagy enhancer): enables, IDA PMID:28306502
- GSDMC (gasdermin C): enables, IBA
- OSBP (oxysterol binding protein): enables, IDA PMID:24209621
- LANCL2 (LanC like glutathione S-transferase 2): enables, IDA PMID:16979580
- PLA2G4E (phospholipase A2 group IVE): enables, ISS
- SH3PXD2B (SH3 and PX domains 2B): enables, IEA
- CERT1 (ceramide transporter 1): enables, IDA PMID:14685229
- GOLPH3L (golgi phosphoprotein 3 like): enables, IDA PMID:23345592; IEA; IBA
- WASHC2C (WASH complex subunit 2C): enables, IDA PMID:20498093
- SESTD1 (SEC14 and spectrin domain containing 1): enables, IDA PMID:20164195; IBA
- ARFIP1 (ARF interacting protein 1): enables, IDA PMID:23695357; IEA
- ARFIP2 (ARF interacting protein 2): enables, IDA PMID:23695357; IEA
- OSBPL5 (oxysterol binding protein like 5): enables, IDA PMID:26206935; IEA
- PLEKHA5 (pleckstrin homology domain containing A5): enables, IBA; IEA
- OSBPL8 (oxysterol binding protein like 8): enables, IDA PMID:26206935; IEA
- GSDMA (gasdermin A): enables, IBA
- PLEKHF1 (pleckstrin homology and FYVE domain containing 1): enables, IDA PMID:22115783
- PLA2G4A (phospholipase A2 group IVA): enables, IDA PMID:12672805
- DAB2IP (DAB2 interacting protein): enables, IDA PMID:19948740
- SAP30L (SAP30 like): enables, IDA PMID:26609676
- GSDMD (gasdermin D): enables, IDA PMID:36227980; IBA; IEA
- GOLPH3 (golgi phosphoprotein 3): enables, IDA PMID:19837035; IDA PMID:23345592; IEA; IBA
- NLRP3 (NLR family pyrin domain containing 3): enables, IDA PMID:30487600; IEA
- SNX24 (sorting nexin 24): enables, IEA
- SNX5 (sorting nexin 5): enables, IEA
- JPH2 (junctophilin 2): enables, IDA PMID:24001019
- PLEKHA8 (pleckstrin homology domain containing A8): enables, IDA PMID:15107860; IEA
- OBSCN (obscurin, cytoskeletal calmodulin and titin-interacting RhoGEF): enables, IDA PMID:28826662

Complexes and other annotated entities (2):
- DOP1A-MON2, golgi-endosome traffic complex: enables, NAS PMID:31324769
- OSBPL9 (oxysterol binding protein like 9): enables, IDA PMID:36853333; IDA PMID:36071159

GO term: phosphatidylinositol-4-phosphate binding
Binding to phosphatidylinositol-4-phosphate, a derivative of phosphatidylinositol in which the inositol ring is phosphorylated at the 4' position.
Identifier: GO:0070273
Parent terms: is a anion binding; is a phosphatidylinositol phosphate binding
